Ferroptosis drivers, FerrDb: gene and evidence
Organism: Homo sapiens

RRM2: RNR inhibition blocks ferroptosis [RRM2 promotes Ferroptosis; validated; PMID 35074928]
NEAT1: Enhanced NEAT1 Promoted Ferroptosis and Increased the Expression of TFRC and GOT1 [NEAT1 inhibits miR-9-5p, miR-9-5p inhibits TFRC, TFRC promotes Ferroptosis, NEAT1 inhibits miR-9-5p, miR-9-5p inhibits GOT1, GOT1 promotes Ferroptosis; validated; PMID 35038133] Long noncoding RNA NEAT1 promotes ferroptosis by modulating the miR-362-3p/MIOX axis as a ceRNA [NEAT1 inhibits miR-362-3p, miR-362-3p inhibits MIOX, MIOX promotes Ferroptosis; validated; PMID 35338333] LncRNA NEAT1 promoted MPP+‑induced ferroptosis via regulating miR‑150‑5p/BAP1 pathway in SK‑N‑SH cells [NEAT1 inhibits miR‑150‑5p, miR‑150‑5p inhibits BAP1, BAP1 inhibits SLC7A11, SLC7A11 inhibits Ferroptosis; validated; PMID 35833822] Knockdown of lncRNA NEAT1 suppresses streptococcus pneumoniae-induced ferroptosis in alveolar epithelial cells by regulating the Nrf2-GPX4 pathway [NEAT1 promotes Ferroptosis; validated; PMID 38556062] Silencing of lncRNA NEAT1 alleviates acute myocardial infarction by suppressing miR-450-5p/ACSL4-mediated ferroptosis [NEAT1 inhibits miR-450b-5p, miR-450b-5p inhibits ACSL4, ACSL4 promotes Ferroptosis; validated; PMID 39222870]
LINC00616: Long non-coding RNA LINC00616 promotes ferroptosis of periodontal ligament stem cells via the microRNA-370 / transferrin receptor axis [LINC00616 inhibits miR-370, miR-370 inhibits TFRC ,TFRC promotes Ferroptosis; validated; PMID 35611986]
PGM5P3-AS1: PGM5P3-AS1 regulates MAP1LC3C to promote cell ferroptosis and thus inhibiting the malignant progression of triple-negative breast cancer [PGM5P3-AS1 promotes MAP1LC3C, MAP1LC3C promotes Ferroptosis; validated; PMID 35325342]
SPHK1: Inhibition of Sphk1 Ameliorates Ferroptosis After Intracerebral Hemorrhage In Vivo [SPHK1 promotes Ferroptosis; validated; PMID 34993846]
Gm47283: Stem cell membrane-coated siRNA of lncRNA Gm47283 increases miR-706, and then miR-706 suppresses the expression of Ptgs2 to reduce lipid peroxidation toxicity, and then inhibits cardiomyocyte ferroptosis [Gm47283 inhibits miR-706, miR-706 inhibits Ptgs2, Ptgs2 promotes Ferroptosis; validated; PMID 35485136]
TGFB2: In summary, TGF-β2 may affect the expression of NRF2, GPX4, HO-1, ACSL4, and NOX4 to increase cell sensitivity to ferroptosis [TGFB2 inhibits NRF2, NRF2 inhibits Ferroptosis, TGFB2 inhibits GPX4, GPX4 inhibits Ferroptosis, TGFB2 inhibits HO-1, HO-1 inhibits Ferroptosis, TGFB2 promotes ACSL4, ACSL4 promotes Ferroptosis, TGFB2 promotes NOX4, NOX4 promotes Ferroptosis; validated; PMID 35035663] TGFβ2 impairs the growth and viability of SGOs by inducing ferroptosis [TGFB2 promotes Ferroptosis; validated; PMID 39481440]
ALKBH5: Knocking down ALKBH5 subsequently increased the expression of NFE2L2/NRF2 and increased the resistance of HPSCC cells to ferroptosis [ALKBH5 inhibits NFE2L2, NFE2L2 inhibits Ferroptosis; validated; PMID 35689537] ALKBH5 inhibits thyroid cancer progression by promoting ferroptosis through TIAM1-Nrf2/HO-1 axis [ALKBH5 inhibits TIAM1, TIAM1 promotes (Nrf2/HO-1), (Nrf2/HO-1) inhibits Ferroptosis; validated; PMID 36070054] ALKBH5 decreases SLC7A11 expression by erasing m6A modification and promotes the ferroptosis of colorectal cancer cells [ALKBH5 inhibits SLC7A11, SLC7A11 inhibits Ferroptosis; validated; PMID 36820954] ALKBH5 upregulation downregulates SLC7A11 transcription by decreasing m6A modification, thus promoting NSCLC cell ferroptosis and ultimately repressing NSCLC progression [ALKBH5 inhibits SLC7A11, SLC7A11 inhibits Ferroptosis; validated; PMID 38642004] ALKBH5 knockout mediates DPP-induced kidney injury via inhibition of ferroptosis [ALKBH5 promotes Ferroptosis; validated; PMID 39557743] ALKBH5 promotes ferroptosis via inhibiting SPOP-induced VDAC3 degradation in HG-treated NMVCs [ALKBH5 inhibits SPOP, SPOP inhibits VDAC3, VDAC3 promotes Ferroptosis; validated; PMID 39549880]
PADI4: PAD4 knockout attenuates sepsis-induced ferroptosis in vivo and protects mice against sepsis-associated ALI [PADI4 promotes Ferroptosis; validated; PMID 35637949]
MIR127: Elevated Expression of miR-127-5p Promoted Ferroptosis in IOMM-Lee Cells [MIR127 promotes Ferroptosis; deduced; PMID 35818586]
PDIA2: We found that shRNA-mediated PDI knockdown could effectively suppress erastin-induced ferroptosis in MDA-MB-231 cells (Fig. 10A and ​andB),B), along with a sharp reduction in lipid ROS accumulation (Fig. 9I), compared to cells transfected with an empty control virus [PDIA2 promotes Ferroptosis; validated; PMID 35499331]
MIR34C: MiR-34c-3p upregulates erastin-induced ferroptosis to inhibit proliferation in oral squamous cell carcinomas by targeting SLC7A11 [MIR34C inhibits SLC7A11, SLC7A11 inhibits Ferroptosis; validated; PMID 35093695]
MIR140: In summary, the current study provides evidence that obese ATM-exosomal miR-140-5p promotes ferroptosis by regulating GSH synthesis and provides a novel therapeutic strategy for targeting obese ATM-Exos in obesity-induced cardiac injury [MIR140 inhibits SLC7A11, SLC7A11 inhibits Ferroptosis; validated; PMID 35271999]
SP1: Overexpression of SP1 reversed the effect of EPCs-Exos on protecting HUVECs from ferroptosis and endothelial injury [SP1 promotes Ferroptosis; validated; PMID 35068337] Moreover, Sp1 inhibition downregulated FADS1 expression consequently attenuating FADS1-mediated ferroptosis as well as AMD phenotypes [SP1 promotes FADS1, FADS1 promotes Ferroptosis; deduced; PMID 39736411] The transcription factor SP1 can bind to the TFRC promoter and increase the expression of the TFRC, which in turn promotes ferroptosis [SP1 promotes TFRC, TFRC promotes Ferroptosis; validated; PMID 39490143]
CRYAB: The qPCR results showed that the expression levels of HSPB5, Alox8, PTGS2 and ACSF2, which were positively related to  ferroptosis, were significantly up-regulated after Rotenone treated mBOs ([2-ΔCt_Rotenone/2-ΔCt_PBS] > 1.2) [CRYAB promotes Ferroptosis; deduced; PMID 35919817]
PTGS2: The qPCR results showed that the expression levels of HSPB5, Alox8, PTGS2 and ACSF2, which were positively related to  ferroptosis, were significantly up-regulated after Rotenone treated mBOs ([2-ΔCt_Rotenone/2-ΔCt_PBS] > 1.2) [PTGS2 promotes Ferroptosis; deduced; PMID 35919817] The expression levels of ferroptosis promoting proteins p53, KEAP1, COX2, BAX and activated Caspase-3 (ΔCaspase-3) were significantly increased [PTGS2 promotes Ferroptosis; deduced; PMID 35919817] SQSTM1-, HMOX1-, and PTGS2-knockdown reduces nicotine-induced ferroptosis and injury in HUVECs [PTGS2 promotes Ferroptosis; validated; PMID 39719169]
BAX: The expression levels of ferroptosis promoting proteins p53, KEAP1, COX2, BAX and activated Caspase-3 (ΔCaspase-3) were significantly increased [BAX promotes Ferroptosis; deduced; PMID 35919817]
CASP3: The expression levels of ferroptosis promoting proteins p53, KEAP1, COX2, BAX and activated Caspase-3 (ΔCaspase-3) were significantly increased [CASP3 promotes Ferroptosis; deduced; PMID 35919817]
circ-Carm1: Knockdown of circ-Carm1 restored cell viability and inhibited ferroptosis in OGD/R-induced HT22 cells [circ-Carm1 inhibits miR-3098-3p, miR-3098-3p inhibits ACSL4, ACSL4 promotes Ferroptosis; validated; PMID 35114894]
EMP1: EMP1 promoted RSL3-induced lipid peroxidation production and increased sensitivity to ferroptosis [EMP1 promotes Rac1, Rac1 promotes Ferroptosis; validated; PMID 35432717] Loss of EMP1 promotes the metastasis of human bladder cancer cells by promoting migration and conferring resistance to ferroptosis through activation of PPAR gamma signaling [EMP1 inhibits PPARG, PPARG promotes SLC7A11, SLC7A11 inhibits Ferroptosis; validated; PMID 35850179]
FABP4: FABP4 inhibition reduced ferroptosis by upregulating PPARγ activity in HG-induced ARPE-19 cells [FABP4 inhibits PPARγ, PPARγ promotes GPX4, GPX4 inhibits Ferroptosis; validated; PMID 35441580] Inhibition of fatty acid binding protein 4 (FABP4) by BMS309403 (BMS) attenuated ferroptosis induced by high glucose in human renal proximal tubular epithelial (HG-HK2) cells [FABP4 inhibits CPT1A, CPT1A inhibits Ferroptosis; validated; PMID 37150518] After FABP4 was knocked down, the inflammation, mucus production, barrier dysfunction and ferroptosis induced by IL-13 in hNECs were all repressed [FABP4 promotes Ferroptosis; validated; PMID 39306825]
MIRN672: The miR-672-3p mimics promoted ferroptosis after SCI, whereas the miR-672-3p inhibitor inhibited this process [MIRN672 inhibits FSP1, FSP1 inhibits Ferroptosis; validated; PMID 35237382]
LCN2: In addition, LCN2 silencing repressed ferroptosis and the MAPK/ERK pathway in ARDS mice [LCN2 promotes (MAPK/ERK) pathway, (MAPK/ERK) pathway promotes Ferroptosis; validated; PMID 34969358] Collectively, our findings suggested that LCN2 triggered ferroptosis in cardiomyocytes, independent of GPX4 [LCN2 promotes PTGS2, PTGS2 promotes Ferroptosis; validated; PMID 35990970] Exogenous LCN2 induces ferroptosis and tissue wasting in mice [LCN2 promotes Ferroptosis; validated; PMID 36973755] LCN2 KO ameliorates diabetes-induced exacerbation of ferroptosis after stroke [LCN2 promotes Ferroptosis; validated; PMID 38670252] Silencing LCN2 Reduces ferroptosis Levels in OGD/R-injured PC12 cells [LCN2 promotes Ferroptosis; validated; PMID 39067246] LCN2 knockdown attenuated HP-induced VSMCs ferroptosis through the regulation of pro-ferroptotic PTGS2 mRNA and anti-ferroptotic GPX4 mRNA expression (Fig. 7A, B) [LCN2 inhibits FTH1, FTH1 inhibits Ferroptosis; validated; PMID 39613734] LCN2 promotes microglial ferroptosis, which facilitates neural injury after ICH [LCN2 promotes Ferroptosis; validated; PMID 39067535] LCN2 knockdown suppressed ferroptosis and reduced oxidative stress in the liver [LCN2 promotes Ferroptosis; validated; PMID 39662594] In LPS-induced ALI mice, the depletion of LCN2 alleviated lung injury and ferroptosis, and also inhibited inflammation and macrophage M1 polarization [LCN2 promotes Ferroptosis; validated; PMID 39738844]
CAV1: We also found that Cav-1 exerted its anti-hepatic fibrosis effect by promoting HSCs ferroptosis [CAV1 promotes Ferroptosis; validated; PMID 35489326] In summary, CAV1 can promote ferroptosis by increasing IFNGR1 expression and inhibiting SLC7A11 expression [CAV1 promotes IFNGR1, IFNGR1 promotes Ferroptosis; validated; PMID 39395272]
FUNDC1: FUNDC1 deletion protects against paraquat-induced ferroptosis and cardiotoxicity [FUNDC1 promotes Ferroptosis; validated; PMID 35598771]
